# Coronary artery aneurysm

Organism: Homo sapiens
Source: Enrichr library Rare Diseases GeneRIF ARCHS4 Predictions
Set type: genes associated with a disease
Resource: https://www.ncbi.nlm.nih.gov/gene/about-generif

Genes (200):
TAP1, NCF2, CREG1, MMP14, CTSB, PLXND1, SIGLEC9, SPHK1, CHMP4B, TGFB1, LHFPL2, CTSA, MMP19, PLAUR, SOCS3, ANPEP, ARHGAP31, TNFRSF1B, SQOR, PLEKHM2, H6PD, MVP, IGF2R, GRINA, ISY1-RAB43,
TPCN1, TYMP, IL10RA, ELF4, SECTM1, SIGLEC1, TBC1D2B, HCK, TPP1, PLEKHO2, GM2A, THEMIS2, AP5B1, SUN2, ANXA11, PIK3R5, NUCB1, CD163, PLEKHO1, TCIRG1, EFHD2, GPR84, C5AR1, PICALM, IFNGR2,
TRIM25, OSCAR, CAPZB, CD68, CCR5, IL13RA1, TICAM1, RAB5C, ZYX, STK40, PXDC1, CD4, C3AR1, ITGAM, CHPF2, SDF4, PARP10, GBP2, CCR1, TEP1, SBNO2, NINJ1, STAB1, MAP2K3, SLC15A3,
WDR1, CTDSP1, GAA, HEXB, ARHGEF2, HELZ2, SNX9, BCL3, MYO9B, UNC93B1, EHBP1L1, KHNYN, MINK1, AMPD3, PPP1R12C, TNFRSF14, CYBB, LASP1, LGALS9, LAMP1, LILRB3, WDR81, ABCD1, APOBR, C1QC,
SEPTIN9, PPARD, LILRB4, NADK, LRP1, RAB7B, GNS, RAB35, SLC43A2, PNPLA6, GRAMD1A, RELB, TLN1, TGOLN2, RNF19B, ARAP1, MOB3C, HLA-A, TIMP2, LILRB2, NPL, FOSL2, TMBIM1, TMEM127, TNS3,
RAPGEF1, LAPTM5, ZC3H12A, ARHGEF11, MGAT1, CHST15, ELL, STAT6, TRAF1, GRN, PFKFB3, CLCN7, VASP, SPSB1, RIPK1, GAK, TLR4, TFE3, CEBPB, SRC, TLR8, FAM20C, CD14, DRAM1, CTSZ,
TNFRSF1A, NFKB1, SIRPA, PIM3, DHX58, SPI1, MAN2B1, C1QA, RXRA, ZNF710, ICAM1, STX11, FCGRT, TNIP1, CSF1R, MAPKAPK2, GNAI2, EMILIN2, TNFAIP2, OGFR, IER3, CMKLR1, METRNL, DNM2, ACSL1,
PPM1M, PSAP, ZDHHC5, HK3, SLC16A3, MYH9, ITGAX, TLR2, IFI30, PRKCD, CXCL16, FURIN, TYROBP, MSC, PPP1R18, TGFBR2, SH3BP1, EHD1, ENG, TOM1, NFKB2, LRP10, CTSD, LITAF, PILRA
